Organism: Caenorhabditis elegans
Source: WormBase phenotype annotations

Genes whose perturbation gives this phenotype (1):
- cfz-2 (Frizzled-2): (allele) WBPaper00026706

Phenotype: anterior ganglion development variant
Any variation in the progression of a cluster of neuron somata located close to the nerve ring over time from its initial formation to its mature form compared to control (Wormatlas).
Identifier: WBPhenotype:0000952
Parent terms: is a ganglion development variant
